Organism: Bos taurus
Source: Gene Ontology annotations
Aspect: molecular function
Evidence codes: IBA biological aspect of ancestor; IEA electronic annotation; ISS sequence or structural similarity

Genes annotated directly (5):
- A0AAF6YHR7: enables, IEA
- AQP1 (aquaporin 1): enables, ISS; IBA
- RHAG (Rh associated glycoprotein): enables, ISS
- RHBG (Rh family B glycoprotein): enables, ISS; IEA
- RHCG (Rh family C glycoprotein): enables, ISS; IEA

GO term: carbon dioxide transmembrane transporter activity
Enables the transfer of carbon dioxide (CO2) from one side of a membrane to the other.
Identifier: GO:0035379
Parent terms: is a transmembrane transporter activity
